microRNA set: 5'-flap endonuclease activity (GO:0017108)
Species: Mus musculus
Database: miEAA, GO Annotations indirect mature

microRNAs (15):
- mmu-miR-129-1-3p
- mmu-miR-129-2-3p
- mmu-miR-1896
- mmu-miR-28b
- mmu-miR-28c
- mmu-miR-3064-5p
- mmu-miR-3085-3p
- mmu-miR-329-3p
- mmu-miR-3470a
- mmu-miR-362-3p
- mmu-miR-466f-3p
- mmu-miR-466i-3p
- mmu-miR-466m-3p
- mmu-miR-466o-3p
- mmu-miR-5133
